TBX19 (Homo sapiens): relations recorded in curated interaction databases

TBX19 interacts with CAD (BioGRID) [PMID 33961781]; GCM2 (IntAct/BioGRID) [PMID 32296183]; HGS (IntAct/BioGRID) [PMID 32296183]; HOXC8 (IntAct/BioGRID) [PMID 32296183]; IL37 (IntAct) [PMID 33179750]; IRX6 (IntAct/BioGRID) [PMID 32296183]; LONRF1 (IntAct/BioGRID) [PMID 32296183]; NEDD9 (IntAct/BioGRID) [PMID 32296183]; NR5A1 (HPRD) [PMID 12651892]; PITX1 (IntAct/BioGRID) [PMID 32296183]; POGZ (IntAct/BioGRID) [PMID 32296183]; PRR35 (IntAct/BioGRID) [PMID 32296183]; PTPN5 (BioGRID) [PMID 33961781]; RAB2B (IntAct/BioGRID) [PMID 32296183]; SATB2 (BioGRID) [PMID 33961781]; TBX6 (IntAct/BioGRID) [PMID 32296183]; TFG (IntAct/BioGRID) [PMID 32296183]; VENTX (IntAct/BioGRID) [PMID 32296183]; XCL1 (IntAct) [PMID 33179750]; ZIC1 (IntAct/BioGRID) [PMID 32296183].